# enhanced behavioral response to xenobiotic

Organism: Mus musculus
Source: Mouse Genome Informatics, Mammalian Phenotype annotations of single-gene genotypes

increased sensitivity to a foreign compound capable of inducing the appearance of behavioral response, such as consumption preference, induced hyperactivity or stereotypic behavior, or reduced dosage threshold for the appearance of the behavioral response

Genes whose perturbation gives this phenotype (23):
- Adh7 (alcohol dehydrogenase 7 (class IV), mu or sigma polypeptide): Adh7<tm1Gdu>/Adh7<tm1Gdu> PMID:21075145; Adh7<tm1Gdu>/Adh7<+> PMID:21075145
- Anks1b (ankyrin repeat and sterile alpha motif domain containing 1B): Anks1b<tm1b(KOMP)Wtsi>/Anks1b<tm1b(KOMP)Wtsi> PMID:28115237
- Bace1 (beta-site APP cleaving enzyme 1): Bace1<tm1Pcw>/Bace1<tm1Pcw> PMID:18385378
- Cacna1a (calcium channel, voltage-dependent, P/Q type, alpha 1A subunit): Cacna1a<tm3Maag>/Cacna1a<tm3Maag> PMID:19104150; Cacna1a<tm3Maag>/Cacna1a<+> PMID:19104150; Cacna1a<tm1Maag>/Cacna1a<tm1Maag> PMID:19104150
- Clcn3 (chloride channel, voltage-sensitive 3): Clcn3<tm1Lamb>/Clcn3<tm1Lamb> PMID:12470859
- Cyp1a2 (cytochrome P450, family 1, subfamily a, polypeptide 2): Cyp1a2<tm1Dwn>/Cyp1a2<tm1Dwn> PMID:8643688
- Cyp2e1 (cytochrome P450, family 2, subfamily e, polypeptide 1): Cyp2e1<tm1Gonz>/Cyp2e1<tm1Gonz> PMID:18990727
- Dlgap3 (DLG associated protein 3): Dlgap3<tm1Gfng>/Dlgap3<tm1Gfng> PMID:17713528
- Drd2 (dopamine receptor D2): Drd2<tm2Ebo>/Drd2<tm2Ebo> PMID:11089973
- Gabrg2 (gamma-aminobutyric acid type A receptor, subunit gamma 2): Gabrg2<tm1Geh>/Gabrg2<tm1Geh> PMID:10880692
- Gpr52 (G protein-coupled receptor 52): Gpr52<tm1Kohi>/Gpr52<tm1Kohi> PMID:24587241
- Htr2c (5-hydroxytryptamine (serotonin) receptor 2C): Htr2c<tm1Knk>/Y PMID:19036977
- Lmtk3 (lemur tyrosine kinase 3): Lmtk3<tm1Tya>/Lmtk3<tm1Tya> PMID:24760852
- Lyst (lysosomal trafficking regulator): Lyst<bg>/Lyst<bg> PMID:2513223
- Nr4a2 (nuclear receptor subfamily 4, group A, member 2): Nr4a2<tm1Tpe>/Nr4a2<+> PMID:17457314
- Pde11a (phosphodiesterase 11A): Pde11a<tm1Dgen>/Pde11a<tm1Dgen> PMID:20404172
- Pnoc (prepronociceptin): Pnoc<tm1Jep>/Pnoc<tm1Jep> PMID:11311544
- Ryr1 (ryanodine receptor 1, skeletal muscle): Ryr1<tm1Slh>/Ryr1<+> PMID:16284304
- Sipa1l1 (signal-induced proliferation-associated 1 like 1): Sipa1l1<tm1Taki>/Sipa1l1<tm1Taki> PMID:35121636
- Slc6a1 (solute carrier family 6 (neurotransmitter transporter, GABA), member 1): Slc6a1<tm1Mlit>/Slc6a1<tm1Mlit> PMID:23922840
- Slc6a4 (solute carrier family 6 (neurotransmitter transporter, serotonin), member 4): Slc6a4<tm2.1Rbl>/Slc6a4<tm2.1Rbl> PMID:22431635
- Slitrk5 (SLIT and NTRK-like family, member 5): Slitrk5<tm2Vlcg>/Slitrk5<tm2Vlcg> PMID:20418887
- Sod1 (superoxide dismutase 1, soluble): Sod1<tm1Ysh>/Sod1<tm1Ysh> PMID:9516486

Further genes annotated to more specific terms (47):
- Adgrl3 (adhesion G protein-coupled receptor L3)
- Adh1 (alcohol dehydrogenase 1 (class I))
- Aldh2 (aldehyde dehydrogenase 2, mitochondrial)
- Alk (anaplastic lymphoma kinase)
- Atp1a1 (ATPase, Na+/K+ transporting, alpha 1 polypeptide)
- Atp1a3 (ATPase, Na+/K+ transporting, alpha 3 polypeptide)
- Bloc1s3 (biogenesis of lysosomal organelles complex-1, subunit 3)
- Cacna1b (calcium channel, voltage-dependent, N type, alpha 1B subunit)
- Calca (calcitonin/calcitonin-related polypeptide, alpha)
- Cckbr (cholecystokinin B receptor)
- Chrna4 (cholinergic receptor, nicotinic, alpha polypeptide 4)
- Clock (clock circadian regulator)
- Cyfip2 (cytoplasmic FMR1 interacting protein 2)
- Dlg4 (discs large MAGUK scaffold protein 4)
- Drd3 (dopamine receptor D3)
- Drd4 (dopamine receptor D4)
- Fyn (Fyn proto-oncogene, Src family tyrosine kinase)
- Gabra2 (gamma-aminobutyric acid type A receptor subunit alpha 2)
- Gabrb1 (gamma-aminobutyric acid type A receptor subunit beta 1)
- Gnaz (guanine nucleotide binding protein, alpha z subunit)
- Grk6 (G protein-coupled receptor kinase 6)
- hipr
- Homer1 (homer scaffolding protein 1)
- Homer2 (homer scaffolding protein 2)
- Htr6 (5-hydroxytryptamine (serotonin) receptor 6)
- Il6 (interleukin 6)
- Lmo4 (LIM domain only 4)
- Nacc1 (nucleus accumbens associated 1, BEN and BTB (POZ) domain containing)
- Nos1 (nitric oxide synthase 1, neuronal)
- Oprm1 (opioid receptor, mu 1)
- Per2 (period circadian clock 2)
- Pomc (pro-opiomelanocortin-alpha)
- Por (cytochrome p450 oxidoreductase)
- Ppp1r14c (protein phosphatase 1, regulatory inhibitor subunit 14C)
- Ppp1r1b (protein phosphatase 1, regulatory inhibitor subunit 1B)
- Ppp1r9a (protein phosphatase 1, regulatory subunit 9A)
- Ppp1r9b (protein phosphatase 1, regulatory subunit 9B)
- Prkar2b (protein kinase, cAMP dependent regulatory, type II beta)
- Prkcg (protein kinase C, gamma)
- Scn8a (sodium channel, voltage-gated, type VIII, alpha)
- Slc17a8 (solute carrier family 17 (sodium-dependent inorganic phosphate cotransporter), member 8)
- Slc18a2 (solute carrier family 18 (vesicular monoamine), member 2)
- Slc6a2 (solute carrier family 6 (neurotransmitter transporter, noradrenalin), member 2)
- Taar1 (trace amine-associated receptor 1)
- tmgc12
- tmgc20
- Unc79 (unc-79 homolog)

Identifier: MP:0009746
Synonyms: enhanced behavioral response to xenobiotics; enhanced behavioural response to xenobiotic; enhanced behavioural response to xenobiotics
Parent terms: is a abnormal behavioral response to xenobiotic
Child terms with annotated genes: enhanced behavioral response to addictive substance (45); enhanced behavioral response to anesthetic (5)
